Organism: Homo sapiens
Source: DSigDB
Evidence: PubChem bioassay activity

Targets (1):
- PPARG (peroxisome proliferator activated receptor gamma): Ratio Potency (uM) 7.76062 uM

Compound: CI-1018
